GO term: astral microtubule organization
Species: Mus musculus
Database: Gene Ontology annotations
Description: A process that is carried out at the cellular level which results in the assembly, arrangement of constituent parts, or disassembly of astral microtubules, any of the spindle microtubules that radiate in all directions from the spindle poles.
Identifier: GO:0030953
Synonyms: astral microtubule organisation
Parent terms: is a spindle organization; is a cytoplasmic microtubule organization
Child terms with annotated genes: astral microtubule nucleation (1)
Aspect: biological process
Evidence codes: IBA biological aspect of ancestor; IDA direct assay; IEA electronic annotation; ISO sequence orthology; ISS sequence or structural similarity

Genes annotated directly (9):
- Tppp (tubulin polymerization promoting protein): involved in, ISS; IEA; ISO
- Limk2 (LIM domain kinase 2): involved in, ISS; IEA; ISO
- Clasp1 (CLIP associating protein 1): involved in, ISO
- Tacc3 (transforming, acidic coiled-coil containing protein 3): acts upstream of or within, IDA PMID:17920017 | involved in, IBA
- Tacc1 (transforming, acidic coiled-coil containing protein 1): involved in, IBA
- Tacc2 (transforming, acidic coiled-coil containing protein 2): acts upstream of or within, IDA PMID:17920017 | involved in, IBA
- Cep120 (centrosomal protein 120): acts upstream of or within, IDA PMID:17920017
- Pde4dip (phosphodiesterase 4D interacting protein (myomegalin)): involved in, ISO
- Numa1 (nuclear mitotic apparatus protein 1): involved in, ISS; IEA; ISO

Genes annotated directly: involved in, IEA; ISO (6):
Dlg1, Ezr, Plk1, Kpnb1, Rab11a, Misp

Further genes annotated to more specific terms (1):
Cpap
